microRNA set: AGAAGAG
Species: Homo sapiens
Database: miEAA, miRBase Seed family mature

microRNAs (1):
hsa-miR-5197-3p
